Organism: Xenopus tropicalis
Source: Gene Ontology annotations
Aspect: cellular component
Evidence codes: IBA biological aspect of ancestor; IEA electronic annotation

Genes annotated directly (2):
- ush1g (Usher syndrome 1G (autosomal recessive)): is active in, IBA
- cfap410 (cilia and flagella associated protein 410): located in, IEA

Further genes annotated to more specific terms (59):
- lyar (Ly1 antibody reactive)
- LOC100493599 (spermatogenesis-associated protein 7 homolog)
- tmtopnb (multiple tissue opsin B)
- LOC100379842
- ush2a (usherin)
- opn1sw2 (opsin 1, short wave sensitive gene 2)
- tmtopn2 (multiple tissue opsin 2)
- guca1c (guanylate cyclase activator 1C)
- LOC100497987
- pde6h (phosphodiesterase 6H)
- opn5 (opsin 5)
- pcdh15 (protocadherin-related 15)
- pde6b (phosphodiesterase 6B)
- rho (rhodopsin)
- gna11 (guanine nucleotide binding protein (G protein), alpha 11 (Gq class))
- opnpp (parapinopsin)
- opn7b (opsin 7, beta)
- impg1 (interphotoreceptor matrix proteoglycan 1)
- rpgrip1 (RPGR interacting protein 1)
- wdr19 (WD repeat domain 19)
- magi2 (membrane associated guanylate kinase, WW and PDZ domain containing 2)
- tmtops (multiple tissue opsin)
- cib2 (calcium and integrin binding family member 2)
- pde6a (phosphodiesterase 6A)
- gnat2 (guanine nucleotide binding protein (G protein), alpha transducing activity polypeptide 2)
- opnpt (parietopsin)
- arr3 (arrestin 3, retinal (X-arrestin))
- rpgrip1l (RPGRIP1-like)
- topors (topoisomerase I binding, arginine/serine-rich, E3 ubiquitin protein ligase)
- LOC100489056
- gucy2f (guanylate cyclase 2F, retinal)
- gucy2d (guanylate cyclase 2D, membrane (retina-specific))
- opn6a (opsin 6, alpha)
- opn7a (opsin 7 alpha)
- XB5856770 (uncharacterized XB5856770)
- pde6g (phosphodiesterase 6G)
- gnaq (guanine nucleotide binding protein (G protein), q polypeptide)
- guca1b (guanylate cyclase activator 1B)
- sag (S-antigen visual arrestin)
- opn1sw (opsin 1 (cone pigments), short-wave-sensitive)
- opn8 (opsin 8)
- rp1l1 (retinitis pigmentosa 1 like 1)
- fam161a (FAM161A, centrosomal protein)
- LOC100497279 (uncharacterized threonine-rich GPI-anchored glycoprotein PJ4664.02)
- vcan (versican)
- cngb3 (cyclic nucleotide gated channel beta 3)
- guca1a (guanylate cyclase activator 1A)
- guca1al (guanylate cyclase activator 1A like)
- guca1bl (guanylate cyclase activator 1B like)
- opn3 (opsin 3)
- ocrl (oculocerebrorenal syndrome of Lowe)
- poc5 (POC5 centriolar protein)
- opn1lw (opsin 1 (cone pigments), long-wave-sensitive)
- LOC100498474 (retinal cone rhodopsin-sensitive cGMP 3",5"-cyclic phosphodiesterase subunit gamma)
- spata7 (spermatogenesis associated 7)
- pcare
- pdc (phosducin)
- opnpl [provisonal] (pinopsin-like)
- cngb1 (cyclic nucleotide gated channel beta 1)

GO term: photoreceptor cell cilium
A specialised 9+0 non-motile cilium found in photoreceptor cells. A ciliary transition zone called 'photoreceptor connecting cilium' links the photoreceptor outer segment to the inner segment.
Identifier: GO:0097733
Synonyms: photoreceptor cilium
Parent terms: is a neuron projection; is a 9+0 non-motile cilium
Child terms with annotated genes: photoreceptor outer segment (52); photoreceptor connecting cilium (9)
